Organism: Rattus norvegicus
Source: Gene Ontology annotations
Aspect: biological process
Evidence codes: IEA electronic annotation; ISO sequence orthology; ISS sequence or structural similarity

Genes annotated directly (4):
- Ak1 (adenylate kinase 1): involved in, IEA
- Ak4 (adenylate kinase 4): involved in, ISS; ISO
- Ak5 (adenylate kinase 5): involved in, IEA
- Cmpk1 (cytidine/uridine monophosphate kinase 1): involved in, IEA

Further genes annotated to more specific terms (7):
Umps, Ak9, Cad, Guk1, Dhodh, Ak2, Ak3

GO term: ribonucleoside diphosphate biosynthetic process
The chemical reactions and pathways resulting in the formation of a ribonucleoside diphosphate, a compound consisting of a nucleobase linked to a ribose sugar esterified with diphosphate on the sugar.
Identifier: GO:0009188
Synonyms: ribonucleoside diphosphate anabolism; ribonucleoside diphosphate biosynthesis; ribonucleoside diphosphate formation; ribonucleoside diphosphate synthesis
Parent terms: is a nucleoside diphosphate biosynthetic process; is a ribonucleoside diphosphate metabolic process
Child terms with annotated genes: purine ribonucleoside diphosphate biosynthetic process (5); pyrimidine ribonucleoside diphosphate biosynthetic process (5)
